Organism: Staphylococcus aureus USA300
Source: iModulonDB, dataset staph_precise165
Method: independent component analysis of an RNA expression compendium
Expression variance explained: 0.71%

Member genes:
- plC (USA300HOU_RS00510): 1-phosphatidylinositol phosphodiesterase [Carbohydrate transport and metabolism]
- spA (USA300HOU_RS00580): peptidoglycan-binding protein LysM [Cell wall/membrane/envelope biogenesis]
- USA300HOU_RS04500: hypothetical protein
- USA300HOU_RS05205: staphostatin B
- sspP (USA300HOU_RS05210): staphopain B [Post-translational modification, protein turnover, and chaperones]
- gseA (USA300HOU_RS05215): serine protease [Amino acid transport and metabolism]
- hlgB (USA300HOU_RS07645): leucotoxin LukD [Cell wall/membrane/envelope biogenesis]
- hlgB (USA300HOU_RS07650): gamma-hemolysin subunit A [Cell wall/membrane/envelope biogenesis]
- splF (USA300HOU_RS09630): serine protease SplF [Post-translational modification, protein turnover, and chaperones]
- splE (USA300HOU_RS09635): serine protease SplE [Post-translational modification, protein turnover, and chaperones]
- USA300HOU_RS15785
- splD (USA300HOU_RS09640): serine protease SplD [Post-translational modification, protein turnover, and chaperones]
- splC (USA300HOU_RS09645): serine protease SplC [Post-translational modification, protein turnover, and chaperones]
- splB (USA300HOU_RS09650): serine protease SplB [Post-translational modification, protein turnover, and chaperones]
- splA (USA300HOU_RS09655): serine protease SplA [Post-translational modification, protein turnover, and chaperones]
- hlgB (USA300HOU_RS09715): leucotoxin LukDv [Cell wall/membrane/envelope biogenesis]
- sspP (USA300HOU_RS10365): staphopain A [Post-translational modification, protein turnover, and chaperones]
- USA300HOU_RS10370: staphostatin A
- hlgB (USA300HOU_RS13100): gamma-hemolysin component C [Cell wall/membrane/envelope biogenesis]
- auR (USA300HOU_RS14335): aureolysin [Amino acid transport and metabolism]

iModulon: SaeR-2 iModulon
Regulator: SaeR/Genomic Island 8
Function: Virulence
Category: regulatory
Overlap with the known regulon: precision 40%, recall 18%
